# primary ciliary dyskinesia 32

Organism: Danio rerio
Source: Alliance of Genome Resources disease annotations
Evidence codes: IEA electronic annotation

A primary ciliary dyskinesia that is characterized by autosomal recessive inheritance with near absence of radial spokes, respiratory distress in term neonates, impaired mucociliary clearance, chronic respiratory infections, bronchiectasis, and infertility and has material basis in homozygous or compound heterozygous mutation in the RSPH3 gene on chromosome 6q25.

Associated genes (1):
- rsph3 (radial spoke head 3): implicated via orthology, IEA based on RSPH3 (Hsa)

Identifier: DOID:0110603
Synonyms: CILD32; CILIARY DYSKINESIA, PRIMARY, 32, WITHOUT SITUS INVERSUS
Parent terms: is a primary ciliary dyskinesia
